Organism: Drosophila melanogaster
Source: Gene Ontology annotations
Aspect: biological process
Evidence codes: IBA biological aspect of ancestor; IEP expression pattern

Genes annotated directly (3):
- Pepck1 (Phosphoenolpyruvate carboxykinase 1): involved in, IBA
- Pepck2 (Phosphoenolpyruvate carboxykinase 2): involved in, IBA
- CG8093 (uncharacterized protein): involved in, IEP PMID:38782979

Further genes annotated to more specific terms (54):
TP53INP br CG5515 CG15605 Sec13 Oatp74D rept Tak1 hfw Nos MED24 Kr-h1 pll ph-p Jra Utx Nup98-96 EcR hid Stat92E Hnf4 mir-965 usp Trl swi2
trr BRWD3 DopEcR dsf Eip75B CTCF Pak lncRNA:let7C Idh3b mir-125 MED16 mir-100 tub rpr ftz-f1 Blimp-1 kto Set2 l(3)psg2 Traf6 su(Hw) mir-let7 Trf2 rig Hydr2
ERR bel Ptp52F ash2

GO term: response to lipid
Any process that results in a change in state or activity of a cell or an organism (in terms of movement, secretion, enzyme production, gene expression, etc.) as a result of a lipid stimulus.
Identifier: GO:0033993
Parent terms: is a response to chemical
Child terms with annotated genes: response to lipopolysaccharide (7); response to sterol (40); response to steroid hormone (12); cellular response to lipid (26)
